RNA polymerase I transcription regulatory region sequence-specific DNA binding
Drosophila melanogaster, Gene Ontology annotations

Binding to a specific sequence of DNA that is part of a regulatory region that controls the transcription of a gene or cistron by RNA polymerase I.

Identifier: GO:0001163
Parent terms: is a transcription cis-regulatory region binding
Child terms with annotated genes: RNA polymerase I core promoter sequence-specific DNA binding (1)
Aspect: molecular function
Evidence codes: IDA direct assay; NAS non-traceable author statement

Genes annotated directly (1):
- Rpt4 (Regulatory particle triple-A ATPase 4): enables, IDA PMID:23077212

Complexes and other annotated entities (1):
- DNA-directed RNA polymerase I complex: enables, NAS PMID:33274328

Further genes annotated to more specific terms (1):
TAF1B
